cellular response to acidic pH
Xenopus tropicalis, Gene Ontology annotations

Any process that results in a change in state or activity of a cell (in terms of movement, secretion, enzyme production, gene expression, etc.) as a result of a pH stimulus with pH < 7. pH is a measure of the acidity or basicity of an aqueous solution.

Identifier: GO:0071468
Parent terms: is a response to acidic pH; is a cellular response to pH
Aspect: biological process
Evidence codes: IDA direct assay; IEA electronic annotation

Genes annotated directly (1):
- gpr4 (G protein-coupled receptor 4): acts upstream of or within, IDA PMID:39753131; IEA
